phosphatidylcholine metabolic process
Arabidopsis thaliana, Gene Ontology annotations

The chemical reactions and pathways involving phosphatidylcholines, any of a class of glycerophospholipids in which the phosphatidyl group is esterified to the hydroxyl group of choline. They are important constituents of cell membranes.

Identifier: GO:0046470
Synonyms: phosphatidylcholine metabolism
Parent terms: is a glycerophospholipid metabolic process
Child terms with annotated genes: phosphatidylcholine biosynthetic process (13)
Aspect: biological process
Evidence codes: IEA electronic annotation; IMP mutant phenotype; ISS sequence or structural similarity

Genes annotated directly (2):
- AT3G15830 (phosphatidic acid phosphatase-related / PAP2-like protein): involved in, ISS
- ROD1 (phosphatidic acid phosphatase-related / PAP2-like protein): acts upstream of or within, IMP PMID:19833868

Genes annotated directly: involved in, IEA (9):
PLDBETA2 PLDGAMMA3 PLDALPHA3 PLDGAMMA1 PLDALPHA1 PLDDELTA PLDEPSILON PLDGAMMA2 PLDALPHA2

Further genes annotated to more specific terms (13):
- AAPT1 (aminoalcoholphosphotransferase 1)
- AAPT2 (aminoalcoholphosphotransferase)
- AT1G73600 (S-adenosyl-L-methionine-dependent methyltransferases superfamily protein)
- AT1G74320 (Protein kinase superfamily protein)
- AT4G09760 (Protein kinase superfamily protein)
- AT5G35460 (uncharacterized protein)
- CCT1 (phosphorylcholine cytidylyltransferase)
- CCT2 (phosphorylcholine cytidylyltransferase2)
- CK1
- PLMT (phospholipid N-methyltransferase)
- PMEAMT (S-adenosyl-L-methionine-dependent methyltransferases superfamily protein)
- SEC14 (Sec14p-like phosphatidylinositol transfer family protein)
- XPL1 (S-adenosyl-L-methionine-dependent methyltransferases superfamily protein)
